Gene list: hsa-miR-3074-3p
Species: Homo sapiens
Database: Harmonizome dataset TargetScan Predicted Nonconserved microRNA Targets
Link: http://www.targetscan.org/cgi-bin/targetscan/vert_70/targetscan.cgi?mirg=hsa-miR-3074-3p
Set type: microRNA
Association: target gene-microRNA associations predicted using nonconserved miRNA seed sequences
Measurement: association by computational motif search

Genes (409):
ZNF616 BKGD PHF6 ESRP2 CCDC198 ZNF138 PTH EYS PGBD1 LIPA SUCNR1 HSPE1 CLEC4E CBLN1 CEP20 ZNF41 C2orf78 ZNF804A CARF SGPP1 CCER1 FKBP9 PLEKHH1 ZMAT1 DPF3
FBXL3 MMP1 TMPRSS15 YES1 NEK2 NAALADL2 TEK SRD5A3 KCNV1 ABHD5 RMND5A KMT5B TMEM67 NXPE3 TMEM74 LYPLAL1 FABP6 CRY1 ZBTB8A MEGF11 STARD5 TEX15 STAM AICDA IFT25
AFG1L ROM1 RBBP6 GPAT3 CLIC2 CD1C GRHPR GAPT IL36G RPL36A QNG1 ZC3HAV1 P4HA1 HACE1 ITPR2 TNFRSF21 ZNF776 SYT15 PER3 GPM6A CSPP1 CCDC91 AGPAT4 ALKBH8 RAPGEF6
RLIM ITGAV FAM204A TRIM2 SPAST ZNF529 RALGAPA1 IRF5 RBM25 TUBGCP5 FAM218A SPAG16 SEC61A2 MAGEB16 SLC39A9 DTHD1 DDC ZNF490 RNF115 ATP13A3 PPDPFL PSAT1 DNM3 RCN2 DARS2
SLC5A9 GRHL1 YIPF4 TMEM132E-DT ULBP2 POLE2 TCEAL9 RPL34 TRIM45 CKAP2 PLAAT1 GPR22 MAPK9 CLDND1 RAB11FIP2 C6orf58 GCA RUNDC1 MBLAC2 SULT1E1 BSPH1 DSEL SEC31A MRFAP1L1 COX20
CENPN BRCC3 GTPBP10 AKAP5 TM6SF1 MTMR7 FABP4 ST18 TMEM14EP TASOR NPEPPS TDRKH ERI2 EDNRB SLC1A3 BAG2 ACSM1 PF4 DNAJC14 CLPX MTX2 GORAB GCSAM MKRN2 ZNF197
DENND1B SLC16A12 FRYL RB1 RRH BMX GTF2H3 SLAMF1 USP24 MFAP5 DHX35 STAMBPL1 STX7 SMIM14 MXRA5 TCAIM RPS6KA6 WASHC5 RAB6D GEN1 G3BP2 ANKLE2 GSTO1 MYO18B TM4SF18
CALCRL CYB5R4 ANKRD33 JMJD1C UNC80 NAP1L1 IAH1 KRTAP1-5 GCNT1 CIP2A NUDT15 LTAP1 SWT1 ATAD2 GSKIP LDAH UBE2K WEE2 RHOBTB1 FAM217B UGT2A3 SEPTIN10 NCOR1 FGG C1orf159
LOC389831 ODF2L ARL6IP6 NEUROD1 PGRMC2 TAF13 NHLRC2 OSGIN2 ZNF519 ZNF507 ICA1L CAMLG CD300LB DEPDC1B ADD3 MERTK CFHR3 RILPL2 STK17B CFHR4 COBLL1 LTN1 PTPRJ ASPH GAN
THAP2 TGS1 RELN AGL IL1RAP TIPRL CALHM4 OCRL BUB1B OPRPN WDR26 TRIM38 ESYT3 GOT1 PRKD3 GCOM1 GPCPD1 TAF9 PPP2R1B ATP4B GRB10 SENP2 TLR2 ZBTB6 HARS2
DNAJB4 PCDHB6 SLFN11 C7orf57 AGTR2 FAM76B C2CD3 ZNF860 MARK1 YAP1 ZNF607 ZNF512 CNTNAP3 PCMT1 MARCHF1 PLSCR4 PROK1 WDR5B ODF2 CXADR PCDH7 SLC50A1 DSC1 SMIM13 CASP8AP2
PROCR TCHH SNX3 GPR82 SHOX FSTL4 AEBP2 SLC22A10 CCSER1 ANKRD34B PCDH15 GBE1 LRFN5 DYNLT5 YWHAB B4GALT6 FILIP1L CYP7B1 STEAP4 PLPP5 POGLUT1 THUMPD1 RNF7 MAN1C1 PLEKHA1
TPD52L3 USP9X SLC9C2 SPIN3 TAF11 TACSTD2 ABCA8 WDR33 PAPOLB PDIK1L KANK2 ZNF274 HACD3 RNF4 LIMD2 ZNF80 MLF1 NPL TMEM221 ZNF750 SALL4 NAA25 ACTC1 DISC1 NTN4
SOX14 PLEKHG4 TREM1 SRD5A1 SMU1 WDR17 PPIL1 TAF4B PIGA NLRC3 MMAA HIGD1A CNOT6 DCAF16 CSF2RA CCDC59 TMEM178B SHC4 ASB5 ZCWPW2 PABPC1L2A TTC33 OTUD6B INTS2 SPRY2
HIF1A EIF5B LRP2 LINC01465 TUFT1 AKAP12 MCPH1 ZNF397 MTCH1 YAF2 PRKACB APAF1 SCD RIMKLB RAD18 PROSER1 ATP6V1E1 AARD CRISPLD1 PDK4 SYT10 TCEAL6 EIF2AK2 GFI1 RCSD1
RAP2A ATXN1 ELL GJA3 GABRG2 IL13RA1 BCL2A1 VAPB PLD1 GRK3 PKP2 FRMD4A SLC6A2 PATZ1 ACTR3B ABCC5 EPB41L5 HMGCLL1 SMC2 LCA5 CYP2U1 ARMCX3 VPS37A SASS6 C17orf78
VSIG1 LPGAT1 STXBP6 ENTPD7 PIK3C2A SLC35B4 BAAT ZNF704 GRIN2A
